inherited thrombocytopenia
Homo sapiens, GenCC gene-disease validity submissions

Identifier: MONDO:0100241

Genes (1):
- NOTCH3 (notch receptor 3): limited (autosomal recessive, ClinGen) PMID:31729093
